Disease: autosomal recessive primary immunodeficiency with defective spontaneous natural killer cell cytotoxicity
Species: Homo sapiens
Database: GenCC gene-disease validity submissions
Identifier: MONDO:0014313

Genes (1):
- FCGR3A (Fc gamma receptor IIIa): supportive (autosomal recessive, Orphanet) PMID:23006327; moderate (autosomal recessive, PanelApp Australia) PMID:8608639 PMID:8874200
